# regulation of myosin II filament disassembly

Organism: Dictyostelium discoideum
Source: Gene Ontology annotations
Aspect: biological process
Evidence codes: IMP mutant phenotype

Any process that modulates the frequency, rate or extent of the disassembly of a bipolar filament composed of myosin II molecules.

Genes annotated directly (1):
- corA (WD-40 repeat-containing protein): acts upstream of or within, IMP PMID:24347642

Identifier: GO:0043521
Parent terms: is a regulation of protein-containing complex disassembly; is a regulation of myosin II filament organization
Regulates: regulates myosin II filament disassembly
